Disease: cornea plana
Species: Homo sapiens
Database: Rat Genome Database disease ontology annotations
Description: A corneal disease that is characterized by a flat cornea where the radius of curvature is less than 43 D.
Identifier: DOID:0060287
Synonyms: flat cornea
Parent terms: is a corneal disease
Child terms with annotated genes: Cornea Plana 2 (1)
Evidence codes: ISS sequence or structural similarity

Genes annotated directly (1):
- KERA (keratocan): ISS from MouseDO
